Set: pup cannibalization
Species: Mus musculus (genes given as human orthologs)
Database: Harmonizome dataset MPO Gene-Phenotype Associations
Description: the killing and eating of newborn mice by the mother; however, this can be a normal response if the mother does not recognize the pups as her own (Mammalian Phenotype Ontology, MP_0001385)
Link: http://www.informatics.jax.org/searches/Phat.cgi?id=MP:0001385
Set type: phenotype
Association: gene-phenotype associations from phenotyping studies of knockout mice
Measurement: association by various assays depending on phenotype

Genes (14):
CCND1, CHST8, COL5A2, ESR1, GABRD, GLB1, GRIN1, INHBB, MAGEL2, PER2, SFTPB, SLC7A7, TFAP2A, TPH2
